Organism: Homo sapiens
Source: Gene Ontology annotations
Aspect: cellular component
Evidence codes: IDA direct assay

Genes annotated directly (2):
- ELOVL6: part of, IDA PMID:25003994
- HSD17B12 (hydroxysteroid 17-beta dehydrogenase 12): part of, IDA PMID:25003994

GO term: fatty acid elongase complex
A tetrameric complex of four different subunits which catalyzes the elongation of a fatty acid chain 2 carbon units at a time in the synthesis of very long chain fatty acids.
Identifier: GO:0009923
Parent terms: is a membrane protein complex; is a endoplasmic reticulum protein-containing complex; is a transferase complex; part of endoplasmic reticulum membrane
